Organism: Homo sapiens
Source: Harmonizome dataset COSMIC Cell Line Gene CNV Profiles
Set type: cell line
Association: gene-cell line associations by copy number variation of gene across cell lines
Measurement: copy number variation by microarray

High copy number (17):
ZAR1L, FRY, RFC3, N4BP2L1, N4BP2L2-IT2, MICOS10P1, BRCA2, N4BP2L2, PDS5B, LINC00423, KL, STARD13, STARD13-AS, VOPP1, LANCL2, EGFR-AS1, EGFR

Low copy number (6):
MIR1293 LIMA1 TUSC7 LOC100288846 MIA2 PDE4D

Gene set: DIFI
cell line derived from -666 (Catalogue of Somatic Mutations In Cancer)
